Organism: Homo sapiens
Source: miEAA, miRTarBase mature

microRNAs (1):
hsa-miR-194-5p

microRNA set: ELF1
